# lipid kinase activity

Organism: Arabidopsis thaliana
Source: Gene Ontology annotations
Aspect: molecular function
Evidence codes: IBA biological aspect of ancestor; IDA direct assay; IMP mutant phenotype

Catalysis of the phosphorylation of a simple or complex lipid.

Genes annotated directly (3):
- ATPI4K ALPHA (Phosphatidylinositol 3- and 4-kinase family protein): enables, IDA PMID:34010411; IMP PMID:34010411
- SPHK1 (sphingosine kinase 1): enables, IBA
- SPHK2 (Diacylglycerol kinase family protein): enables, IBA

Further genes annotated to more specific terms (41):
- ACD5 (Diacylglycerol kinase family protein)
- AT1G10900 (Phosphatidylinositol-4-phosphate 5-kinase family protein)
- AT1G13640 (Phosphatidylinositol 3- and 4-kinase family protein)
- AT1G26270 (Phosphatidylinositol 3- and 4-kinase family protein)
- AT1G27535 (phosphatidylinositol 3/4-kinase)
- AT1G51040 (Protein kinase superfamily protein)
- AT1G60890 (Phosphatidylinositol-4-phosphate 5-kinase family protein)
- AT1G64460 (phosphatidylinositol 4-kinase gamma-like protein)
- AT3G43950 (Protein kinase superfamily protein)
- AT3G56600 (phosphatidylinositol 4-kinase gamma-like protein)
- AT5G24240 (phosphatidylinositol 4-kinase gamma-like protein)
- ATM (Serine/Threonine-kinase ATM-like protein)
- DGK1 (diacylglycerol kinase1)
- DGK2 (diacylglycerol kinase 2)
- DGK3 (diacylglycerol kinase 3)
- DGK4 (diacylglycerol kinase 4)
- DGK5 (diacylglycerol kinase 5)
- DGK6 (diacylglycerol kinase 6)
- DGK7 (diacylglycerol kinase 7)
- FAB1A (1-phosphatidylinositol-3-phosphate 5-kinase FAB1A)
- FAB1B (phosphatidylinositol-4-phosphate 5-kinase family protein)
- FAB1C (FORMS APLOID AND BINUCLEATE CELLS 1C)
- FAB1D (FORMS APLOID AND BINUCLEATE CELLS 1A)
- LCBK1 (long-chain base (LCB) kinase 1)
- LCBK2 (Diacylglycerol kinase family protein)
- PI-4KBETA1 (phosphatidylinositol 4-OH kinase beta1)
- PI-4KBETA2 (phosphatidylinositol 4-OH kinase beta2)
- PI4K GAMMA 1 (phosphoinositide 4-kinase gamma 1)
- PI4K GAMMA 4 (phosphoinositide 4-kinase gamma 4)
- PI4K GAMMA 7 (phosphoinositide 4-kinase gamma 7)
- PIP5K1 (phosphatidylinositol-4-phosphate 5-kinase 1)
- PIP5K2 (phosphatidylinositol-4-phosphate 5-kinase 2)
- PIP5K3 (1-phosphatidylinositol-4-phosphate 5-kinase 3)
- PIP5K4 (phosphatidyl inositol monophosphate 5 kinase 4)
- PIP5K5 (phosphatidylinositol- 4-phosphate 5-kinase 5)
- PIP5K6 (Phosphatidylinositol-4-phosphate 5-kinase family protein)
- PIP5K9 (phosphatidyl inositol monophosphate 5 kinase)
- PIPK10 (phosphatidylinositol phosphate kinase 10)
- PIPK11 (Phosphatidylinositol-4-phosphate 5-kinase, core)
- TOR (target of rapamycin)
- VPS34 (vacuolar protein sorting 34)

Identifier: GO:0001727
Parent terms: is a kinase activity
Child terms with annotated genes: ceramide kinase activity (1); ATP-dependent diacylglycerol kinase activity (7); sphingosine kinase activity (4); phosphatidylinositol kinase activity (32)
